Organism: Homo sapiens
Source: DGIdb

Targets (7):
- STAT6 (signal transducer and activator of transcription 6): DTC
- HPGD (15-hydroxyprostaglandin dehydrogenase): DTC
- HSD17B10 (hydroxysteroid 17-beta dehydrogenase 10): DTC
- EYA2 (EYA transcriptional coactivator and phosphatase 2): DTC
- POLK (DNA polymerase kappa): DTC
- FEN1 (flap structure-specific endonuclease 1): DTC
- CASP7 (caspase 7): DTC

Compound: NSC-119889
